Transcription factor: Lmna (lamin A)
Species: Mus musculus
Database: TransmiR v3, ChIP-seq

Level 1: binding at a predicted promoter (1):
mmu-mir-101c
